TFAP2D (transcription factor AP-2 delta)
Homo sapiens, ChEA3 tissue library, osteoblast

Content: genes co-expressed with the factor in samples of this tissue

Co-expressed genes (300):
SPATA31D1, APOOP2, RCC2P3, DSG4, OR51F1, OR51R1P, RP11-341D18.5, RAD1P1, KRTAP4-5, MTND4P6, CXCR1, ARHGEF15, KIR2DP1, MEP1A, ZNHIT1P1, TRAV12-2, RP11-480D4.4, RP11-524L6.4, KRTAP13-1, OR13C4, NPAP1P6, PRAMEF20, PRSS33, CTC-295J13.3, DMRTC1B,
AC021021.1, OR4D11, OR8K5, CELP, FRMD1, CTD-2557P19.4, GOLGA6L6, AMHR2, KSR2, SCN4A, RUFY4, OTOG, CD300LG, DYDC1, DMRTC1, RIMS2, DLGAP3, ACTRT2, GUSBP10, RP11-388M20.7, OR56A4, TCP11X2, AC019109.1, RP11-798K23.3, LOXHD1,
ACTRT1, CST9L, KRT18P67, IGHE, AC009299.4, KRTAP12-2, MSRB1P1, PLA2G4F, OFCC1, ZNF366, SRRM4, RP11-402K9.1, CACNA1D, MUC3A, DNAH9, USP17L22, AKAP8P1, RP11-296L22.7, PGLYRP2, AC073143.1, AC093698.4, AC105443.2, AC113618.2, AC130464.1, AC134915.1,
AF238378.7, AGGF1P7, AL133247.3, ARL2BPP7, BIRC8, BMI1P1, CABP2, CARTPT, CATSPER4, CCT4P1, CH17-118O6.4, CH17-223I5.1, CLEC6A, CLRN2, CT45A2, CT45A8, CTB-23I7.2, CTD-2343P13.1, CYP2AC1P, CYP4F10P, ELL2P2, EXOGP1, FGF3, GHC-1077H7.2, GU182343.1,
IGKV2-18, IGKV2D-29, IGKV3D-11, IGKV3OR2-5, IGLJ5, IGLV3-24, JKAMPP1, KB-1247B1.1, KRT8P30, KRTAP21-3, KRTAP9-2, LARP7P4, LCE1A, LL0XNC01-177E8.2, LL22NC03-23C6.15, LSM6P2, LYPLA1P1, MAGEB5, MAS1L, MED28P8, MTCO2P5, MTND3P9, OBP2B, OR10AK1P, OR10D4P,
OR10S1, OR12D1, OR2B4P, OR2G1P, OR3A4P, OR4C9P, OR4E2, OR4K16P, OR52N5, OR5AR1, OR6C71P, OR6K2, OR7E10P, OR7E140P, OR7G2, OR8C1P, OR8I4P, OR9G3P, PABPC1L2B, PEBP1P3, PHOX2B, POLR2LP1, PRAMEF32P, PRAMEF5, PRM2,
PYY3, RAC1P7, RBM43P1, RP1-154J13.3, RP1-203C2.4, RP1-20I3.3, RP1-298M8.1, RP11-1137G4.4, RP11-1315F8.2, RP11-133L14.2, RP11-169E6.3, RP11-183E24.1, RP11-19N8.6, RP11-298E10.1, RP11-312J18.7, RP11-313I2.13, RP11-351E7.2, RP11-359P18.7, RP11-38O23.7, RP11-401G5.1, RP11-419C19.3, RP11-419L9.1, RP11-457K10.2, RP11-463J7.1, RP11-478H13.4,
RP11-498M14.1, RP11-548K12.12, RP11-578F21.13, RP11-585F1.8, RP11-5A11.1, RP11-5N11.1, RP11-75N20.2, RP11-767C6.1, RP11-787P24.4, RP11-791G16.5, RP11-810K23.6, RP11-812D23.1, RP11-960H2.1, RP13-177J6.4, RP13-93L13.1, RP4-800O15.3, RP6-29D12.2, RPEP2, RPL21P12, RPL31P13, RPL31P40, RPL31P56, RRM2P4, SETP15, SLC9B1P3,
SOCS2P1, SPATA16, TAS2R7, TCEA1P1, TFF1, TRAJ56, TRAV34, TRAV40, TRBV23OR9-2, TRIM51EP, TSEN15P1, UBQLN1P1, UBTFL10, WBP1LP11, ZDHHC20P3, ZNF123P, ZNF70P1, ABC7-481722F1.1, ABC9-43961700F1.1, AC000111.4, AC004006.2, AC005034.2, AC005255.6, AC005626.3, AC007136.1,
AC007568.1, AC009965.1, AC010095.6, AC010518.3, AC011233.2, AC011513.3, AC011515.2, AC012497.2, AC016561.1, AC018693.5, AC068831.12, AC073464.6, AC078899.4, AC078974.2, AC079776.6, AC087499.9, AC090955.5, AC092570.1, AC092646.1, AC103563.7, AC104306.4, AC104389.32, AC104698.2, AC104843.4, AC114755.2,
AC114973.1, AC117947.1, AC136352.1, AC136616.2, AC144838.3, ACTR3BP3, ADAM6, AF003529.2, AF146191.8, AFM, AGGF1P4, AL591704.7, AL591704.9, ANKRD26P2, AP000350.7, AP000351.4, AP000358.5, AP000563.2, AP000641.1, AP000648.6, AP003385.2, APOBEC1, APOBEC3AP1, ARHGAP42P3, ARL2BPP1,
ARL2BPP5, ATP5MC1P1, ATP8A2P1, ACNATP, BCAS2P3, BMP15, BNIP3P31, BSPH1, BTF3P15, C1QBPP1, C1QL1P1, C2orf69P4, CCNB1IP1P2, CD24P2, CEACAM4, CEACAMP3, CH17-219N22.1, CH17-60O17.5, CH507-236L23.4, CHEK2P3, CHMP1AP1, CMB9-14B22.1, CNOT7P2, CRIP1P4, CRYGC
